VA10
Caenorhabditis elegans, Alliance of Genome Resources curated wild-type expression

Ventral cord motor neuron, innervates ventral body muscles

Identifier: WBbt:0004649
Parent terms: is a ventral cord neuron; is a VA neuron

Genes expressed here (35):
- ace-2 (Carboxylic ester hydrolase): (Nematoda Life Stage, in situ reporter) PMID:26705699
- ceh-21 (Homeobox protein ceh-21): (L4 larva Ce, in situ reporter) PMID:32814896
- ceh-39 (Homeobox protein ceh-39): (L4 larva Ce, in situ reporter) PMID:32814896
- unc-62 (Homeobox protein unc-62): (L4 larva Ce, in situ reporter) PMID:32814896
- exc-7 (RRM domain-containing protein): (newly molted young adult hermaphrodite Ce, expression assay) PMID:32550450
- lin-39 (Homeobox protein lin-39): (Nematoda Life Stage, expression assay) PMID:31902393
- pag-3 (Zinc finger protein GFI1 homolog pag-3): (Nematoda Life Stage, immunohistochemistry) PMID:11923211; (Nematoda Life Stage, in situ reporter) PMID:9169852
- del-1 (Amiloride-sensitive sodium channel subunit alpha;Degenerin del-1): (L2 larva Ce, in situ reporter) PMID:28677525; (L3 larva Ce, in situ reporter) PMID:28677525; 2 more
- cho-1 (High-affinity choline transporter 1): (Nematoda Life Stage, in situ reporter) PMID:26705699
- ceh-13 (Homeobox protein ceh-13): (L4 larva Ce, in situ reporter) PMID:32814896
- ceh-44 (Homeobox protein cut-like ceh-44): (L4 larva Ce, expression assay) PMID:32814896
- ceh-82 (Homeobox domain-containing protein): (L4 larva Ce, in situ reporter) PMID:32814896
- ceh-48 (One cut domain family member): (L4 larva Ce, in situ reporter) PMID:32814896
- ceh-74 (Homeobox domain-containing protein): (L4 larva Ce, in situ reporter) PMID:32814896
- dbl-1 (Protein dbl-1): (Nematoda Life Stage, in situ reporter) PMID:9847238
- ceh-30 (Homeobox protein ceh-30): (L4 larva Ce, in situ reporter) PMID:32814896
- ceh-20 (Homeobox protein ceh-20): (L4 larva Ce, expression assay) PMID:32814896
- ceh-89 (Homeodomain-only protein): (L4 larva Ce, expression assay) PMID:32814896
- lin-41 (Protein lin-41): (Nematoda Life Stage, expression assay) PMID:35622497
- ceh-41 (Homeobox domain-containing protein): (L4 larva Ce, in situ reporter) PMID:32814896
- nsy-7 (Transcription factor nsy-7): (L4 larva Ce, in situ reporter) PMID:32814896
- ceh-38 (Homeobox protein ceh-38;One cut domain family member): (L4 larva Ce, in situ reporter) PMID:32814896
- ceh-58 (Homeobox domain-containing protein): (L4 larva Ce, expression assay) PMID:32814896
- acr-2 (Acetylcholine receptor subunit beta-type acr-2): (Nematoda Life Stage, in situ reporter) PMID:33378642
- ceh-88 (Homeobox domain-containing protein): (L4 larva Ce, in situ reporter) PMID:32814896
- mab-5 (Homeobox protein mab-5): (L4 larva Ce, in situ reporter) PMID:32814896; (Nematoda Life Stage, in situ reporter) PMID:35226663
- cfi-1 (AT-rich interactive domain-containing protein cfi-1): (larva Ce, in situ reporter) PMID:28677525; (adult Ce, in situ reporter) PMID:28677525
- bnc-1 (Basonuclin zinc finger protein homolog): (adult Ce, expression assay) PMID:28677525; (larva Ce, expression assay) PMID:28677525
- unc-17 (Vesicular acetylcholine transporter unc-17): (Nematoda Life Stage, in situ reporter) PMID:26705699
- unc-4 (Homeobox protein unc-4): (L4 larva Ce, expression assay) PMID:32814896
- unc-6 (Netrin unc-6): (Nematoda Life Stage, in situ reporter) PMID:8562088
- zfh-2 (Zinc Finger and Homeobox;Zinc finger homeobox protein 4;Zinc finger protein): (L4 larva Ce, expression assay) PMID:32814896
- ceh-18 (Homeobox protein ceh-18;POU domain protein): (L4 larva Ce, in situ reporter) PMID:32814896
- mec-3 (Mechanosensory protein 3): (L4 larva Ce, in situ reporter) PMID:32814896
- ceh-100 (Homeobox domain-containing protein): (L4 larva Ce, expression assay) PMID:32814896
